R8
Caenorhabditis elegans, WormBase anatomy annotations

Precursor of cells that form male sensory ray 8.

Identifier: WBbt:0006939
Parent terms: is a ray precursor cell

Genes expressed here (6):
- hlh-2 (Helix-loop-helix protein hlh-2): WBPaper00004492
- bro-1 (Core-binding factor subunit beta homolog bro-1): WBPaper00030954
- rnt-1 (Runt-related transcription factor rnt-1): WBPaper00026868
- lin-32 (Protein lin-32): WBPaper00004324; WBPaper00004492; WBPaper00031700
- mab-20 (Semaphorin-2A): WBPaper00003939
- madd-2 (E3 ubiquitin-protein ligase TRIM9): WBPaper00036485
